GO term: formate metabolic process
Species: Mus musculus
Database: Gene Ontology annotations
Description: The chemical reactions and pathways involving formate, also known as methanoate, the anion HCOO- derived from methanoic (formic) acid.
Identifier: GO:0015942
Synonyms: formate metabolism
Parent terms: is a monocarboxylic acid metabolic process
Child terms with annotated genes: formate biosynthetic process (3)
Aspect: biological process
Evidence codes: IEA electronic annotation; ISO sequence orthology

Genes annotated directly (1):
- Mthfd1l (methylenetetrahydrofolate dehydrogenase (NADP+ dependent) 1-like): involved in, IEA; ISO

Further genes annotated to more specific terms (2):
- Mthfd2 (methylenetetrahydrofolate dehydrogenase (NAD+ dependent), methenyltetrahydrofolate cyclohydrolase)
- Shmt2 (serine hydroxymethyltransferase 2 (mitochondrial))
